# Familial Hemophagocytic Lymphohistiocytosis 6

Organism: Rattus norvegicus
Source: Rat Genome Database disease ontology annotations
Evidence codes: ISO sequence orthology

Genes annotated directly (1):
- Rc3h1 (ring finger and CCCH-type domains 1): ISO from OMIM; ISO from ClinVar PMID:25741868

Identifier: DOID:9004766
Synonyms: FHL6; IMDYSHI; Immune dysregulation and systemic hyperinflammation syndrome
Parent terms: is a Familial Hemophagocytic Lymphohistiocytoses
